Organism: Homo sapiens
Source: DisGeNET, all sources
Class: Disease or Syndrome

Score 0.3 or more (5):
NOS2 HIF1A IRAK1 VEGFA IRAK4

Score 0.1 to 0.3 (1):
EPO

Score below 0.1, mostly text-mined (176):
S100B, MIR210, ENO2, IL1B, MIR374A, CRP, MAPT, NOS3, CAT, GFAP, GPX1, NR3C1, GSK3B, HMGB1, IL6, IL16, NFE2L2, PIK3CA, PIK3CB, PIK3CD, PIK3CG, PTGS2, UCHL1, NGB, NLRP3,
MIR376C, ACVR2B, ADM, AGT, AKT1, APC, XIAP, APOE, AQP4, AVP, BDNF, BNIP3, C3AR1, C5AR1, CBS, CD34, CIRBP, CMKLR1, COL3A1, CORD1, CLDN7, CTRL, DUSP5, EPHB2, ERN1,
EZH2, FGF1, MTOR, GABPA, GC, GH1, GPT, GSN, GTF2H1, GYPC, HMBS, HMOX1, TLX2, HSPA4, HSPB1, HSPB2, IGF1, IL4, IL10, IL17A, IL18, IRF4, KCNJ13, LAMP1, LEP,
LGALS3, MB, MBP, MMP9, MOCS2, CD200, MPO, MT1A, MT1B, MT1E, MT1F, MT1G, MT1H, MT1JP, MT1M, MT1L, MT1X, MTNR1A, NEFL, NPR2, OLR1, P2RX7, PCYT1A, PGF, PKM,
MAPK1, MAPK8, PROC, RARRES2, RBM3, RPS27A, S100A1, CCL2, SLC1A2, SLC2A1, SLC2A3, SLC12A2, SOD1, SOD2, SOX10, TACR3, TEK, TGFB1, TGFBR1, THY1, TLR4, TPI1, TRPM2, TSC2, TYRP1,
UBC, TRPV1, ARHGEF5, BECN1, SQSTM1, TIMELESS, HSPB3, CLDN10, CLDN1, ADIPOQ, TBPL1, CEBPZ, OLIG2, ATG7, IGF2BP2, KHDRBS1, AP4B1, SIRT1, NUP62, FGF21, HAVCR1, FLVCR1, DCTN4, TNFRSF12A, ISYNA1,
IL17D, TLR9, MYDGF, NEUROG2, CSRNP1, IL25, MAP1LC3B, IMMP2L, MCU, SPPL3, LRRC25, IL27, NANOS2, NMNAT3, MIR132, MIR134, MIR155, MIR17, MIR204, MIR499A, MT1IP, KLLN, LINC01672, OCLN, LOC102724560,
CERNA3

Disease: Hypoxic-Ischemic Encephalopathy
UMLS: C0752304
